GO term: chorionic trophoblast cell differentiation
Species: Mus musculus
Database: Gene Ontology annotations
Description: The process in which relatively unspecialized cells of the ectoplacental cone acquire specialized structural and/or functional features that characterize chorionic trophoblasts. These cells will migrate towards the spongiotrophoblast layer and give rise to syncytiotrophoblasts of the labyrinthine layer.
Identifier: GO:0060718
Parent terms: is a cell differentiation; part of chorion development
Child terms with annotated genes: chorionic trophoblast cell development (1)
Aspect: biological process
Evidence codes: IEA electronic annotation; IMP mutant phenotype

Genes annotated directly (6):
- Htra1 (HtrA serine peptidase 1): acts upstream of or within, IMP PMID:25446274
- Dnmt3l (DNA methyltransferase 3-like): acts upstream of or within, IMP PMID:16920095
- E2f8 (E2F transcription factor 8): involved in, IMP PMID:22516201; IEA
- Map3k4 (mitogen-activated protein kinase kinase kinase 4): acts upstream of or within, IMP PMID:19289495
- E2f7 (E2F transcription factor 7): involved in, IMP PMID:22516201; IEA
- Fzd5 (frizzled class receptor 5): acts upstream of or within, IMP (occurs in chorionic plate) PMID:23610556

Further genes annotated to more specific terms (1):
- Ascl2 (achaete-scute family bHLH transcription factor 2)
